Organism: Sus scrofa
Source: Gene Ontology annotations
Aspect: biological process
Evidence codes: IEA electronic annotation

Genes annotated directly (1):
- NUMA1 (nuclear mitotic apparatus protein 1): involved in, IEA

GO term: positive regulation of mitotic spindle elongation
Any process that activates or increases the frequency, rate or extent of mitotic spindle elongation.
Identifier: GO:1902846
Synonyms: positive regulation of spindle elongation during mitosis; up regulation of mitotic spindle elongation; up regulation of spindle elongation during mitosis; up-regulation of mitotic spindle elongation; up-regulation of spindle elongation during mitosis; upregulation of mitotic spindle elongation
Parent terms: is a regulation of mitotic spindle elongation; is a positive regulation of mitotic sister chromatid segregation
Regulates: positively regulates mitotic spindle elongation
